# B.alpapa

Organism: Caenorhabditis elegans
Source: WormBase anatomy annotations

post-embryonic cell of pedigree B.alpapa

Genes expressed here (1):
- lin-29 (C2H2-type domain-containing protein;Zinc finger transcription factor lin-29): WBPaper00003403

Identifier: WBbt:0007058
Parent terms: is a post-embryonic cell
